Organism: Caenorhabditis elegans
Source: WormBase phenotype annotations

Genes whose perturbation gives this phenotype (3):
- pqn-2 (Prion-like-(Q/N-rich)-domain-bearing protein): (RNAi) WBPaper00032003
- abu-1 (Activated in Blocked Unfolded protein response): (RNAi) WBPaper00032003
- abu-11 (Activated in Blocked Unfolded protein response): (RNAi) WBPaper00032003

Phenotype: pathogen infected pharynx increase
Animals exhibit a greater extent of pathogen invasion into the pharynx compared to control.
Identifier: WBPhenotype:0001722
Parent terms: is a pathogen infected pharynx variant
